Organism: Homo sapiens
Source: miEAA, KEGG mature (part 2 of 2)

microRNAs, continued:
hsa-miR-4710, hsa-miR-4711-3p, hsa-miR-4711-5p, hsa-miR-4712-3p, hsa-miR-4713-3p, hsa-miR-4713-5p, hsa-miR-4714-3p, hsa-miR-4714-5p, hsa-miR-4715-3p, hsa-miR-4716-3p, hsa-miR-4716-5p, hsa-miR-4717-3p, hsa-miR-4717-5p, hsa-miR-4719, hsa-miR-4720-3p, hsa-miR-4720-5p, hsa-miR-4721, hsa-miR-4722-3p, hsa-miR-4722-5p, hsa-miR-4723-3p, hsa-miR-4723-5p, hsa-miR-4724-3p, hsa-miR-4724-5p, hsa-miR-4725-3p, hsa-miR-4725-5p,
hsa-miR-4726-3p, hsa-miR-4726-5p, hsa-miR-4728-5p, hsa-miR-4729, hsa-miR-4731-3p, hsa-miR-4731-5p, hsa-miR-4732-3p, hsa-miR-4732-5p, hsa-miR-4733-3p, hsa-miR-4735-3p, hsa-miR-4735-5p, hsa-miR-4736, hsa-miR-4738-3p, hsa-miR-4739, hsa-miR-4740-3p, hsa-miR-4740-5p, hsa-miR-4741, hsa-miR-4742-3p, hsa-miR-4743-5p, hsa-miR-4744, hsa-miR-4745-5p, hsa-miR-4747-3p, hsa-miR-4747-5p, hsa-miR-4748, hsa-miR-4749-5p,
hsa-miR-4750-3p, hsa-miR-4753-3p, hsa-miR-4753-5p, hsa-miR-4755-3p, hsa-miR-4755-5p, hsa-miR-4756-3p, hsa-miR-4756-5p, hsa-miR-4757-3p, hsa-miR-4757-5p, hsa-miR-4758-3p, hsa-miR-4758-5p, hsa-miR-4759, hsa-miR-4760-3p, hsa-miR-4760-5p, hsa-miR-4761-3p, hsa-miR-4761-5p, hsa-miR-4762-5p, hsa-miR-4763-3p, hsa-miR-4764-3p, hsa-miR-4765, hsa-miR-4768-3p, hsa-miR-4768-5p, hsa-miR-4769-3p, hsa-miR-4770, hsa-miR-4772-3p,
hsa-miR-4772-5p, hsa-miR-4773, hsa-miR-4774-3p, hsa-miR-4774-5p, hsa-miR-4775, hsa-miR-4776-3p, hsa-miR-4777-3p, hsa-miR-4777-5p, hsa-miR-4778-3p, hsa-miR-4778-5p, hsa-miR-4779, hsa-miR-4781-3p, hsa-miR-4783-5p, hsa-miR-4784, hsa-miR-4786-5p, hsa-miR-4787-5p, hsa-miR-4789-3p, hsa-miR-4789-5p, hsa-miR-4790-3p, hsa-miR-4791, hsa-miR-4793-3p, hsa-miR-4793-5p, hsa-miR-4795-3p, hsa-miR-4795-5p, hsa-miR-4796-3p,
hsa-miR-4797-3p, hsa-miR-4797-5p, hsa-miR-4798-3p, hsa-miR-4799-3p, hsa-miR-4799-5p, hsa-miR-4801, hsa-miR-4802-5p, hsa-miR-4803, hsa-miR-4804-3p, hsa-miR-483-3p, hsa-miR-483-5p, hsa-miR-484, hsa-miR-485-3p, hsa-miR-485-5p, hsa-miR-486-3p, hsa-miR-486-5p, hsa-miR-487a-3p, hsa-miR-487a-5p, hsa-miR-487b-3p, hsa-miR-487b-5p, hsa-miR-488-3p, hsa-miR-488-5p, hsa-miR-489-3p, hsa-miR-489-5p, hsa-miR-490-3p,
hsa-miR-490-5p, hsa-miR-491-3p, hsa-miR-491-5p, hsa-miR-492, hsa-miR-493-3p, hsa-miR-493-5p, hsa-miR-494-3p, hsa-miR-495-3p, hsa-miR-495-5p, hsa-miR-496, hsa-miR-497-3p, hsa-miR-497-5p, hsa-miR-498-5p, hsa-miR-499a-3p, hsa-miR-499a-5p, hsa-miR-499b-3p, hsa-miR-499b-5p, hsa-miR-5000-3p, hsa-miR-5000-5p, hsa-miR-5001-3p, hsa-miR-5001-5p, hsa-miR-5002-5p, hsa-miR-5003-3p, hsa-miR-5003-5p, hsa-miR-5004-3p,
hsa-miR-5004-5p, hsa-miR-5006-3p, hsa-miR-5006-5p, hsa-miR-5007-3p, hsa-miR-5007-5p, hsa-miR-5008-5p, hsa-miR-500a-3p, hsa-miR-500a-5p, hsa-miR-500b-3p, hsa-miR-500b-5p, hsa-miR-501-5p, hsa-miR-5010-3p, hsa-miR-5010-5p, hsa-miR-5011-3p, hsa-miR-5011-5p, hsa-miR-502-3p, hsa-miR-502-5p, hsa-miR-503-5p, hsa-miR-504-3p, hsa-miR-504-5p, hsa-miR-505-3p, hsa-miR-505-5p, hsa-miR-506-3p, hsa-miR-506-5p, hsa-miR-507,
hsa-miR-508-3p, hsa-miR-508-5p, hsa-miR-5087, hsa-miR-5088-3p, hsa-miR-5088-5p, hsa-miR-5089-3p, hsa-miR-5089-5p, hsa-miR-509-3-5p, hsa-miR-509-5p, hsa-miR-5090, hsa-miR-5093, hsa-miR-510-3p, hsa-miR-510-5p, hsa-miR-5100, hsa-miR-511-3p, hsa-miR-511-5p, hsa-miR-512-3p, hsa-miR-512-5p, hsa-miR-513a-3p, hsa-miR-513a-5p, hsa-miR-513b-5p, hsa-miR-513c-3p, hsa-miR-513c-5p, hsa-miR-514a-5p, hsa-miR-514b-5p,
hsa-miR-515-5p, hsa-miR-516a-3p, hsa-miR-516a-5p, hsa-miR-516b-3p, hsa-miR-517-5p, hsa-miR-5186, hsa-miR-5187-5p, hsa-miR-5189-5p, hsa-miR-518a-5p, hsa-miR-518c-5p, hsa-miR-518d-5p, hsa-miR-518e-5p, hsa-miR-518f-5p, hsa-miR-5190, hsa-miR-5192, hsa-miR-5193, hsa-miR-5194, hsa-miR-5195-3p, hsa-miR-5196-3p, hsa-miR-5196-5p, hsa-miR-5197-3p, hsa-miR-5197-5p, hsa-miR-519a-3p, hsa-miR-519a-5p, hsa-miR-519b-3p,
hsa-miR-519b-5p, hsa-miR-519c-3p, hsa-miR-519c-5p, hsa-miR-519d-3p, hsa-miR-519d-5p, hsa-miR-519e-5p, hsa-miR-520a-3p, hsa-miR-520a-5p, hsa-miR-520b-3p, hsa-miR-520c-3p, hsa-miR-520c-5p, hsa-miR-520d-3p, hsa-miR-520d-5p, hsa-miR-520e-3p, hsa-miR-520f-5p, hsa-miR-520g-3p, hsa-miR-520g-5p, hsa-miR-520h, hsa-miR-521, hsa-miR-522-3p, hsa-miR-522-5p, hsa-miR-523-5p, hsa-miR-524-3p, hsa-miR-524-5p, hsa-miR-525-3p,
hsa-miR-525-5p, hsa-miR-526a-5p, hsa-miR-526b-3p, hsa-miR-526b-5p, hsa-miR-527, hsa-miR-532-3p, hsa-miR-532-5p, hsa-miR-539-3p, hsa-miR-539-5p, hsa-miR-541-3p, hsa-miR-541-5p, hsa-miR-542-3p, hsa-miR-542-5p, hsa-miR-543, hsa-miR-544a, hsa-miR-544b, hsa-miR-545-3p, hsa-miR-545-5p, hsa-miR-548a-3p, hsa-miR-548a-5p, hsa-miR-548aa, hsa-miR-548ab, hsa-miR-548ac, hsa-miR-548ad-5p, hsa-miR-548ae-3p,
hsa-miR-548ae-5p, hsa-miR-548ag, hsa-miR-548ah-3p, hsa-miR-548ah-5p, hsa-miR-548ai, hsa-miR-548aj-3p, hsa-miR-548aj-5p, hsa-miR-548ak, hsa-miR-548am-3p, hsa-miR-548am-5p, hsa-miR-548an, hsa-miR-548ao-5p, hsa-miR-548ap-3p, hsa-miR-548ap-5p, hsa-miR-548aq-3p, hsa-miR-548aq-5p, hsa-miR-548ar-3p, hsa-miR-548ar-5p, hsa-miR-548as-3p, hsa-miR-548as-5p, hsa-miR-548at-3p, hsa-miR-548at-5p, hsa-miR-548au-3p, hsa-miR-548au-5p, hsa-miR-548av-3p,
hsa-miR-548av-5p, hsa-miR-548aw, hsa-miR-548ax, hsa-miR-548ay-3p, hsa-miR-548ay-5p, hsa-miR-548az-3p, hsa-miR-548az-5p, hsa-miR-548b-5p, hsa-miR-548ba, hsa-miR-548bb-3p, hsa-miR-548bb-5p, hsa-miR-548c-3p, hsa-miR-548c-5p, hsa-miR-548d-3p, hsa-miR-548d-5p, hsa-miR-548e-3p, hsa-miR-548e-5p, hsa-miR-548f-3p, hsa-miR-548f-5p, hsa-miR-548g-3p, hsa-miR-548g-5p, hsa-miR-548h-3p, hsa-miR-548h-5p, hsa-miR-548i, hsa-miR-548j-3p,
hsa-miR-548j-5p, hsa-miR-548k, hsa-miR-548l, hsa-miR-548m, hsa-miR-548n, hsa-miR-548o-3p, hsa-miR-548o-5p, hsa-miR-548p, hsa-miR-548s, hsa-miR-548t-3p, hsa-miR-548t-5p, hsa-miR-548u, hsa-miR-548v, hsa-miR-548w, hsa-miR-548x-3p, hsa-miR-548x-5p, hsa-miR-548y, hsa-miR-548z, hsa-miR-550a-3-5p, hsa-miR-550a-3p, hsa-miR-550a-5p, hsa-miR-550b-2-5p, hsa-miR-550b-3p, hsa-miR-551b-5p, hsa-miR-552-3p,
hsa-miR-552-5p, hsa-miR-555, hsa-miR-556-3p, hsa-miR-557, hsa-miR-5571-3p, hsa-miR-5571-5p, hsa-miR-5572, hsa-miR-5579-3p, hsa-miR-5579-5p, hsa-miR-558, hsa-miR-5580-3p, hsa-miR-5580-5p, hsa-miR-5581-3p, hsa-miR-5581-5p, hsa-miR-5582-3p, hsa-miR-5582-5p, hsa-miR-5583-3p, hsa-miR-5583-5p, hsa-miR-5584-5p, hsa-miR-5586-3p, hsa-miR-5586-5p, hsa-miR-5587-5p, hsa-miR-5588-3p, hsa-miR-5588-5p, hsa-miR-5589-3p,
hsa-miR-5589-5p, hsa-miR-559, hsa-miR-5590-3p, hsa-miR-5590-5p, hsa-miR-5591-5p, hsa-miR-561-3p, hsa-miR-561-5p, hsa-miR-562, hsa-miR-563, hsa-miR-567, hsa-miR-5680, hsa-miR-5681a, hsa-miR-5681b, hsa-miR-5682, hsa-miR-5683, hsa-miR-5684, hsa-miR-5685, hsa-miR-5687, hsa-miR-5688, hsa-miR-5689, hsa-miR-569, hsa-miR-5690, hsa-miR-5691, hsa-miR-5692a, hsa-miR-5692b,
hsa-miR-5692c, hsa-miR-5693, hsa-miR-5694, hsa-miR-5695, hsa-miR-5696, hsa-miR-5697, hsa-miR-5698, hsa-miR-5699-5p, hsa-miR-570-3p, hsa-miR-570-5p, hsa-miR-5700, hsa-miR-5702, hsa-miR-5703, hsa-miR-5704, hsa-miR-571, hsa-miR-573, hsa-miR-574-3p, hsa-miR-574-5p, hsa-miR-575, hsa-miR-576-3p, hsa-miR-576-5p, hsa-miR-577, hsa-miR-578, hsa-miR-5787, hsa-miR-579-3p,
hsa-miR-582-3p, hsa-miR-582-5p, hsa-miR-583, hsa-miR-584-5p, hsa-miR-585-3p, hsa-miR-585-5p, hsa-miR-586, hsa-miR-588, hsa-miR-589-3p, hsa-miR-589-5p, hsa-miR-590-3p, hsa-miR-591, hsa-miR-592, hsa-miR-593-3p, hsa-miR-595, hsa-miR-597-3p, hsa-miR-597-5p, hsa-miR-599, hsa-miR-600, hsa-miR-603, hsa-miR-605-3p, hsa-miR-605-5p, hsa-miR-607, hsa-miR-6072, hsa-miR-6073,
hsa-miR-6074, hsa-miR-6076, hsa-miR-6077, hsa-miR-6079, hsa-miR-608, hsa-miR-6080, hsa-miR-6081, hsa-miR-6082, hsa-miR-6083, hsa-miR-6085, hsa-miR-6086, hsa-miR-6088, hsa-miR-6089, hsa-miR-609, hsa-miR-6090, hsa-miR-610, hsa-miR-612, hsa-miR-6124, hsa-miR-6125, hsa-miR-6127, hsa-miR-6129, hsa-miR-613, hsa-miR-6130, hsa-miR-6131, hsa-miR-6132,
hsa-miR-6133, hsa-miR-6134, hsa-miR-615-3p, hsa-miR-615-5p, hsa-miR-616-5p, hsa-miR-6165, hsa-miR-619-5p, hsa-miR-620, hsa-miR-621, hsa-miR-622, hsa-miR-623, hsa-miR-624-3p, hsa-miR-624-5p, hsa-miR-625-3p, hsa-miR-625-5p, hsa-miR-626, hsa-miR-627-3p, hsa-miR-627-5p, hsa-miR-628-5p, hsa-miR-629-3p, hsa-miR-630, hsa-miR-631, hsa-miR-633, hsa-miR-634, hsa-miR-635,
hsa-miR-637, hsa-miR-638, hsa-miR-640, hsa-miR-641, hsa-miR-642a-3p, hsa-miR-642a-5p, hsa-miR-642b-3p, hsa-miR-642b-5p, hsa-miR-643, hsa-miR-644a, hsa-miR-645, hsa-miR-646, hsa-miR-6499-3p, hsa-miR-6499-5p, hsa-miR-650, hsa-miR-6500-3p, hsa-miR-6501-3p, hsa-miR-6501-5p, hsa-miR-6502-3p, hsa-miR-6503-3p, hsa-miR-6504-3p, hsa-miR-6504-5p, hsa-miR-6505-5p, hsa-miR-6506-5p, hsa-miR-6507-3p,
hsa-miR-6507-5p, hsa-miR-6508-3p, hsa-miR-6508-5p, hsa-miR-6509-3p, hsa-miR-6509-5p, hsa-miR-651-3p, hsa-miR-651-5p, hsa-miR-6510-3p, hsa-miR-6510-5p, hsa-miR-6511a-3p, hsa-miR-6511a-5p, hsa-miR-6511b-3p, hsa-miR-6511b-5p, hsa-miR-6512-3p, hsa-miR-6513-3p, hsa-miR-6513-5p, hsa-miR-6514-3p, hsa-miR-6514-5p, hsa-miR-6515-3p, hsa-miR-6515-5p, hsa-miR-6516-3p, hsa-miR-6516-5p, hsa-miR-652-3p, hsa-miR-654-3p, hsa-miR-654-5p,
hsa-miR-655-3p, hsa-miR-655-5p, hsa-miR-656-3p, hsa-miR-657, hsa-miR-658, hsa-miR-659-3p, hsa-miR-660-3p, hsa-miR-660-5p, hsa-miR-661, hsa-miR-663a, hsa-miR-664a-3p, hsa-miR-664b-3p, hsa-miR-665, hsa-miR-668-3p, hsa-miR-670-3p, hsa-miR-671-5p, hsa-miR-6715a-3p, hsa-miR-6715b-3p, hsa-miR-6716-5p, hsa-miR-6717-5p, hsa-miR-6719-3p, hsa-miR-6720-5p, hsa-miR-6721-5p, hsa-miR-6722-3p, hsa-miR-6726-5p,
hsa-miR-6727-3p, hsa-miR-6728-3p, hsa-miR-6728-5p, hsa-miR-6729-5p, hsa-miR-6730-3p, hsa-miR-6730-5p, hsa-miR-6731-5p, hsa-miR-6732-5p, hsa-miR-6733-3p, hsa-miR-6733-5p, hsa-miR-6734-3p, hsa-miR-6734-5p, hsa-miR-6735-3p, hsa-miR-6735-5p, hsa-miR-6736-3p, hsa-miR-6736-5p, hsa-miR-6737-5p, hsa-miR-6738-3p, hsa-miR-6738-5p, hsa-miR-6739-3p, hsa-miR-6739-5p, hsa-miR-6740-3p, hsa-miR-6740-5p, hsa-miR-6741-3p, hsa-miR-6742-3p,
hsa-miR-6742-5p, hsa-miR-6743-5p, hsa-miR-6744-3p, hsa-miR-6745, hsa-miR-6746-5p, hsa-miR-6747-3p, hsa-miR-6747-5p, hsa-miR-6748-5p, hsa-miR-6749-3p, hsa-miR-6750-5p, hsa-miR-6751-3p, hsa-miR-6751-5p, hsa-miR-6752-5p, hsa-miR-6754-3p, hsa-miR-6754-5p, hsa-miR-6755-3p, hsa-miR-6756-3p, hsa-miR-6756-5p, hsa-miR-6757-3p, hsa-miR-6757-5p, hsa-miR-6758-3p, hsa-miR-6758-5p, hsa-miR-6759-3p, hsa-miR-6759-5p, hsa-miR-676-3p,
hsa-miR-676-5p, hsa-miR-6760-3p, hsa-miR-6760-5p, hsa-miR-6761-5p, hsa-miR-6762-5p, hsa-miR-6763-5p, hsa-miR-6764-3p, hsa-miR-6764-5p, hsa-miR-6765-3p, hsa-miR-6765-5p, hsa-miR-6766-5p, hsa-miR-6768-3p, hsa-miR-6768-5p, hsa-miR-6769a-3p, hsa-miR-6769a-5p, hsa-miR-6769b-3p, hsa-miR-6769b-5p, hsa-miR-6770-3p, hsa-miR-6770-5p, hsa-miR-6771-3p, hsa-miR-6771-5p, hsa-miR-6772-5p, hsa-miR-6773-3p, hsa-miR-6774-3p, hsa-miR-6774-5p,
hsa-miR-6775-5p, hsa-miR-6776-3p, hsa-miR-6776-5p, hsa-miR-6777-3p, hsa-miR-6777-5p, hsa-miR-6778-3p, hsa-miR-6778-5p, hsa-miR-6779-3p, hsa-miR-6779-5p, hsa-miR-6780a-3p, hsa-miR-6780a-5p, hsa-miR-6780b-5p, hsa-miR-6781-3p, hsa-miR-6781-5p, hsa-miR-6782-3p, hsa-miR-6782-5p, hsa-miR-6783-3p, hsa-miR-6783-5p, hsa-miR-6785-5p, hsa-miR-6786-3p, hsa-miR-6786-5p, hsa-miR-6787-3p, hsa-miR-6787-5p, hsa-miR-6788-5p, hsa-miR-6789-3p,
hsa-miR-6789-5p, hsa-miR-6790-3p, hsa-miR-6791-3p, hsa-miR-6791-5p, hsa-miR-6792-3p, hsa-miR-6793-3p, hsa-miR-6793-5p, hsa-miR-6794-5p, hsa-miR-6795-5p, hsa-miR-6796-5p, hsa-miR-6797-3p, hsa-miR-6797-5p, hsa-miR-6798-3p, hsa-miR-6798-5p, hsa-miR-6799-5p, hsa-miR-6800-3p, hsa-miR-6801-5p, hsa-miR-6803-5p, hsa-miR-6804-5p, hsa-miR-6805-3p, hsa-miR-6805-5p, hsa-miR-6807-3p, hsa-miR-6807-5p, hsa-miR-6808-3p, hsa-miR-6808-5p,
hsa-miR-6809-3p, hsa-miR-6809-5p, hsa-miR-6810-5p, hsa-miR-6811-3p, hsa-miR-6811-5p, hsa-miR-6812-5p, hsa-miR-6813-3p, hsa-miR-6813-5p, hsa-miR-6814-5p, hsa-miR-6816-3p, hsa-miR-6816-5p, hsa-miR-6817-3p, hsa-miR-6817-5p, hsa-miR-6818-3p, hsa-miR-6818-5p, hsa-miR-6819-3p, hsa-miR-6819-5p, hsa-miR-6820-3p, hsa-miR-6821-3p, hsa-miR-6822-5p, hsa-miR-6824-3p, hsa-miR-6824-5p, hsa-miR-6825-5p, hsa-miR-6826-3p, hsa-miR-6826-5p,
hsa-miR-6827-3p, hsa-miR-6827-5p, hsa-miR-6828-5p, hsa-miR-6829-3p, hsa-miR-6830-3p, hsa-miR-6830-5p, hsa-miR-6831-3p, hsa-miR-6831-5p, hsa-miR-6832-3p, hsa-miR-6832-5p, hsa-miR-6833-3p, hsa-miR-6834-5p, hsa-miR-6835-3p, hsa-miR-6835-5p, hsa-miR-6836-3p, hsa-miR-6836-5p, hsa-miR-6837-3p, hsa-miR-6837-5p, hsa-miR-6838-5p, hsa-miR-6839-3p, hsa-miR-6839-5p, hsa-miR-6840-3p, hsa-miR-6841-5p, hsa-miR-6842-3p, hsa-miR-6842-5p,
hsa-miR-6843-3p, hsa-miR-6844, hsa-miR-6845-3p, hsa-miR-6845-5p, hsa-miR-6846-3p, hsa-miR-6846-5p, hsa-miR-6847-3p, hsa-miR-6847-5p, hsa-miR-6848-3p, hsa-miR-6848-5p, hsa-miR-6849-3p, hsa-miR-6849-5p, hsa-miR-6850-3p, hsa-miR-6851-3p, hsa-miR-6851-5p, hsa-miR-6852-5p, hsa-miR-6853-3p, hsa-miR-6853-5p, hsa-miR-6854-3p, hsa-miR-6855-5p, hsa-miR-6856-5p, hsa-miR-6857-5p, hsa-miR-6858-3p, hsa-miR-6858-5p, hsa-miR-6859-3p,
hsa-miR-6859-5p, hsa-miR-6860, hsa-miR-6862-5p, hsa-miR-6864-3p, hsa-miR-6864-5p, hsa-miR-6865-3p, hsa-miR-6866-3p, hsa-miR-6866-5p, hsa-miR-6867-3p, hsa-miR-6867-5p, hsa-miR-6868-3p, hsa-miR-6868-5p, hsa-miR-6869-5p, hsa-miR-6870-3p, hsa-miR-6870-5p, hsa-miR-6871-3p, hsa-miR-6871-5p, hsa-miR-6872-3p, hsa-miR-6873-3p, hsa-miR-6873-5p, hsa-miR-6875-3p, hsa-miR-6875-5p, hsa-miR-6876-3p, hsa-miR-6876-5p, hsa-miR-6877-3p,
hsa-miR-6877-5p, hsa-miR-6878-3p, hsa-miR-6878-5p, hsa-miR-6879-5p, hsa-miR-6880-5p, hsa-miR-6881-3p, hsa-miR-6881-5p, hsa-miR-6882-3p, hsa-miR-6882-5p, hsa-miR-6883-3p, hsa-miR-6883-5p, hsa-miR-6884-5p, hsa-miR-6885-3p, hsa-miR-6886-3p, hsa-miR-6887-5p, hsa-miR-6888-3p, hsa-miR-6888-5p, hsa-miR-6889-3p, hsa-miR-6889-5p, hsa-miR-6890-3p, hsa-miR-6890-5p, hsa-miR-6891-3p, hsa-miR-6891-5p, hsa-miR-6892-3p, hsa-miR-6892-5p,
hsa-miR-6893-3p, hsa-miR-6893-5p, hsa-miR-6894-3p, hsa-miR-6894-5p, hsa-miR-6895-3p, hsa-miR-6895-5p, hsa-miR-7-1-3p, hsa-miR-7-2-3p, hsa-miR-7-5p, hsa-miR-708-3p, hsa-miR-708-5p, hsa-miR-7106-5p, hsa-miR-7107-5p, hsa-miR-7108-3p, hsa-miR-7108-5p, hsa-miR-7109-3p, hsa-miR-7109-5p, hsa-miR-711, hsa-miR-7110-3p, hsa-miR-7110-5p, hsa-miR-7111-3p, hsa-miR-7111-5p, hsa-miR-7113-3p, hsa-miR-7114-5p, hsa-miR-7150,
hsa-miR-7151-3p, hsa-miR-7151-5p, hsa-miR-7152-3p, hsa-miR-7152-5p, hsa-miR-7153-3p, hsa-miR-7153-5p, hsa-miR-7154-3p, hsa-miR-7154-5p, hsa-miR-7155-3p, hsa-miR-7155-5p, hsa-miR-7156-3p, hsa-miR-7156-5p, hsa-miR-7157-5p, hsa-miR-7158-3p, hsa-miR-7159-3p, hsa-miR-7159-5p, hsa-miR-7160-3p, hsa-miR-7160-5p, hsa-miR-7161-5p, hsa-miR-7162-3p, hsa-miR-7162-5p, hsa-miR-744-3p, hsa-miR-744-5p, hsa-miR-7515, hsa-miR-758-5p,
hsa-miR-759, hsa-miR-760, hsa-miR-761, hsa-miR-762, hsa-miR-764, hsa-miR-765, hsa-miR-766-3p, hsa-miR-766-5p, hsa-miR-767-5p, hsa-miR-769-3p, hsa-miR-769-5p, hsa-miR-770-5p, hsa-miR-7703, hsa-miR-7704, hsa-miR-7705, hsa-miR-7843-5p, hsa-miR-7845-5p, hsa-miR-7846-3p, hsa-miR-7847-3p, hsa-miR-7849-3p, hsa-miR-7851-3p, hsa-miR-7852-3p, hsa-miR-7853-5p, hsa-miR-7854-3p, hsa-miR-7855-5p,
hsa-miR-7856-5p, hsa-miR-7973, hsa-miR-7974, hsa-miR-7977, hsa-miR-7978, hsa-miR-802, hsa-miR-8052, hsa-miR-8053, hsa-miR-8054, hsa-miR-8055, hsa-miR-8056, hsa-miR-8057, hsa-miR-8059, hsa-miR-8060, hsa-miR-8061, hsa-miR-8062, hsa-miR-8063, hsa-miR-8064, hsa-miR-8065, hsa-miR-8067, hsa-miR-8068, hsa-miR-8069, hsa-miR-8071, hsa-miR-8073, hsa-miR-8074,
hsa-miR-8076, hsa-miR-8077, hsa-miR-8079, hsa-miR-8080, hsa-miR-8081, hsa-miR-8082, hsa-miR-8083, hsa-miR-8084, hsa-miR-8085, hsa-miR-8086, hsa-miR-8087, hsa-miR-8485, hsa-miR-873-3p, hsa-miR-873-5p, hsa-miR-874-5p, hsa-miR-875-3p, hsa-miR-875-5p, hsa-miR-877-3p, hsa-miR-877-5p, hsa-miR-885-3p, hsa-miR-885-5p, hsa-miR-887-3p, hsa-miR-887-5p, hsa-miR-888-3p, hsa-miR-888-5p,
hsa-miR-889-3p, hsa-miR-889-5p, hsa-miR-890, hsa-miR-891a-3p, hsa-miR-891a-5p, hsa-miR-891b, hsa-miR-892a, hsa-miR-892b, hsa-miR-892c-5p, hsa-miR-9-3p, hsa-miR-9-5p, hsa-miR-920, hsa-miR-921, hsa-miR-922, hsa-miR-924, hsa-miR-92a-1-5p, hsa-miR-92a-2-5p, hsa-miR-92a-3p, hsa-miR-92b-3p, hsa-miR-92b-5p, hsa-miR-93-3p, hsa-miR-93-5p, hsa-miR-933, hsa-miR-934, hsa-miR-935,
hsa-miR-936, hsa-miR-937-5p, hsa-miR-938, hsa-miR-939-3p, hsa-miR-939-5p, hsa-miR-940, hsa-miR-941, hsa-miR-942-5p, hsa-miR-943, hsa-miR-95-5p, hsa-miR-9500, hsa-miR-96-5p, hsa-miR-98-5p, hsa-miR-99a-5p, hsa-miR-99b-3p, hsa-miR-99b-5p

microRNA set: Salmonella infection
